Organism: Homo sapiens
Source: Enrichr library PFOCR Pathways 2023
Set type: genes read from a pathway figure of a published paper
Resource: https://pfocr.wikipathways.org/

Genes (19):
ACTN4, ATP2A1, CALML3, CAV3, CCND2, DGKZ, GNAL, ITPKA, ITPKC, PLCB1, PLCD3, PPIF, PPP1CC, PPP1CCB, PTEN, PTK2, ROCK1, SHC1, ZYX

Set: PMC5342520 F2
Study: PMC5342520
